Organism: Sus scrofa
Source: Gene Ontology annotations
Aspect: cellular component
Evidence codes: IEA electronic annotation

Genes annotated directly (3):
- NRP1 (neuropilin 1): located in, IEA
- KDR (kinase insert domain receptor): located in, IEA
- PTPN1 (protein tyrosine phosphatase non-receptor type 1): located in, IEA

GO term: sorting endosome
A multivesicular body surrounded by and connected with multiple tubular compartments with associated vesicles.
Identifier: GO:0097443
Parent terms: is a endosome
